Organism: Mus musculus
Source: Gene Ontology annotations
Aspect: biological process
Evidence codes: IMP mutant phenotype; ISO sequence orthology

Genes annotated directly (6):
- Tshz3 (teashirt zinc finger family member 3): acts upstream of or within, IMP PMID:18776146
- Mecp2 (methyl CpG binding protein 2): acts upstream of or within, IMP PMID:17021187
- Rab3a (RAB3A, member RAS oncogene family): acts upstream of or within, IMP PMID:11359932
- Gabrb3 (GABRB3, gamma-aminobutyric acid type A receptor subunit beta 3): acts upstream of or within, IMP PMID:20699105; IMP PMID:27293187
- P2rx4 (purinergic receptor P2X, ligand-gated ion channel 4): involved in, ISO
- Shank3 (SH3 and multiple ankyrin repeat domains 3): acts upstream of or within, IMP PMID:27293187

Further genes annotated to more specific terms (4):
Tmem87a Kcna1 Kcnk4 Kcnk2

GO term: sensory perception of touch
The series of events required for an organism to receive a touch stimulus, convert it to a molecular signal, and recognize and characterize the signal. This is a neurological process. The perception of touch in animals is mediated by mechanoreceptors in the skin and mucous membranes and is the sense by which contact with objects gives evidence as to certain of their qualities. Different types of touch can be perceived (for example, light, coarse, pressure and tickling) and the stimulus may be external or internal (e.g. the feeling of a full stomach).
Identifier: GO:0050975
Synonyms: perception of touch; tactile sense; taction; tactition
Parent terms: is a sensory perception of mechanical stimulus
Child terms with annotated genes: detection of mechanical stimulus involved in sensory perception of touch (4)
